medulloblastoma
Homo sapiens, Harmonizome dataset OMIM Gene-Disease Associations

A malignant neoplasm that may be classified either as a glioma or as a primitive neuroectodermal tumor of childhood (see NEUROECTODERMAL TUMOR, PRIMITIVE). The tumor occurs most frequently in the first decade of life with the most typical location being the cerebellar vermis. Histologic features include a high degree of cellularity, frequent mitotic figures, and a tendency for the cells to organize into sheets or form rosettes. Medulloblastoma have a high propensity to spread throughout the craniospinal intradural axis. (From DeVita et al., Cancer: Principles and Practice of Oncology, 5th ed, pp2060-1). A malignant, invasive embryonal neoplasm arising from the cerebellum. It occurs predominantly in children and has the tendency to metastasize via the cerebrospinal fluid pathways. Signs and symptoms include truncal ataxia, disturbed gait, lethargy, headache, and vomiting. There are four histologic variants: classic medulloblastoma, desmoplastic medulloblastoma, large cell medulloblastoma, and medulloblastoma with extensive nodularity and advanced neuronal differentiation. (from NCI Thesuarus) (Experimental Factor Ontology, EFO_0002939)

Link: http://www.omim.org/entry/155255
Set type: phenotype
Association: gene-phenotype associations by literature evidence for phenotype-causing gene mutations
Measurement: association by literature curation

Genes (1):
- PTCH2 (patched 2)
